microRNA set: Zcchc4
Species: Mus musculus
Database: miEAA, miRTarBase mature

microRNAs (1):
mmu-miR-149-5p
